Gene set: PMC7836111-media-7.xlsx-upregulated Genes-2142 Genes Are Up-Regulated By IL1b Adjusted P-Value 0 05 log2FoldChange 1 And Normalized Number 5
Species: Homo sapiens
Database: Enrichr library Rummagene signatures
Study: PMC7836111
Set type: gene sets mined from supplementary tables of open-access papers
Resource: https://rummagene.com/

Labelled up (1480):
A1CF, AAK1, ABAT, ABCA12, ABCA13, ABCA4, ABCA5, ABCA6, ABCA9, ABHD12B, ABO, ABRA, ABTB2, ACER3, ACKR3, ACKR4, ACRV1, ACSL4, ACSL5, ACSL6, ACVR1C, ADAM20, ADAM21, ADAM28, ADAMTS20,
ADAMTS9, ADCY10, ADCY8, ADGRF1, ADGRG2, ADGRV1, ADH1A, ADH1B, ADH1C, ADH4, ADM, ADORA2A, ADRA1D, AFF2, AFF3, AGMO, AGXT2, AHI1, AICDA, AK4, AK4P3, AKAP13, AKR1B1, ALDOB, ALG13,
ALK, ALKAL2, ALMS1, ALOX5AP, ALOXE3, ALX4, AMIGO2, AMPD3, ANG, ANGPT2, ANGPTL1, ANGPTL3, ANGPTL7, ANKDD1A, ANKRD10, ANKRD12, ANKRD37, ANKRD61, ANKZF1, ANO3, ANO7, ANXA10, AOAH, APAF1, APLN,
APOBEC4, APOL1, APOL2, APOL3, APOL4, AQP9, ARFGEF3, ARG1, ARHGAP11A, ARHGAP17, ARHGAP26, ARHGAP31, ARHGAP40, ARHGEF33, ARHGEF38, ARHGEF4, ARHGEF6, ARHGEF7, ARID1A, ARID3A, ARL10, ARL14, ARL6, ARPP21, ARR3,
ARRDC3, ASB14, ASGR1, ASPN, ASXL3, ATAD5, ATF3, ATF7, ATG7, ATG9B, ATN1, ATP10B, ATP13A3, ATP2B1, ATP5MG, ATP5MGL, ATP6V1C2, ATXN1, ATXN7, AVPR1B, B3GALT2, B3GNT4, B3GNT5, B3GNT6, B3GNT7,
BAALC, BAIAP3, BATF3, BBC3, BBLN, BCL2A1, BCL2L14, BCL2L15, BCL9L, BCORL1, BDKRB1, BDKRB2, BEND5, BEST1, BICD1, BICDL2, BICRA, BID, BIK, BIRC2, BIRC3, BIRC6, BMAL2, BMP2, BMP3,
BNIP3, BPGM, BRCA2, BRD4, BRINP2, BRIP1, BTG1, BTLA, BTN2A1, BTN2A2, BTN2A3P, C1QTNF1, C1QTNF7, C3, C8A, CA1, CA10, CA8, CA9, CACNA1A, CACNB2, CACNB4, CACNG8, CADM1, CALCA,
CALHM6, CAMK1D, CAMK1G, CAPN6, CARD6, CARMIL3, CASP7, CATSPERE, CAV1, CAVIN4, CC2D2B, CCDC146, CCDC15, CCDC17, CCDC18, CCDC184, CCDC196, CCDC200, CCDC39, CCDC60, CCDC7, CCDC73, CCDC80, CCDC83, CCDC9B,
CCL11, CCL13, CCL2, CCL20, CCL28, CCL5, CCL7, CCL8, CCN4, CCNE2, CCNK, CCSAP, CD160, CD1D, CD200, CD209, CD226, CD274, CD34, CD40, CD44, CD47, CD69, CD82, CD83,
CDC14A, CDCP1, CDH18, CDK18, CDKL4, CDKL5, CDKN2A, CDKN2B, CDKN2D, CDV3, CDYL2, CEBPD, CELF3, CEMIP, CENPK, CEP128, CEP350, CEP85L, CES3, CFAP410, CFAP44, CFAP69, CFB, CFTR, CH25H,
CHRM5, CHRNA2, CHRNB2, CHST2, CHSY1, CILP2, CKAP2L, CKMT2, CLDN18, CLDN20, CLEC2D, CLEC4A, CLEC4E, CLHC1, CLIC6, CLIP3, CMPK2, CMYA5, CNGB3, CNMD, CNTN2, CNTNAP1, COL10A1, COL15A1, COL16A1,
COL6A6, COLEC10, COLEC12, COLGALT2, CPED1, CPXM1, CPXM2, CREB3L2, CREB5, CREBBP, CRHR2, CRTAC1, CRYBA1, CRYBG3, CRYGS, CSF1, CSF2, CSF3, CSGALNACT1, CSPG5, CTAGE1, CTAGE15, CTAGE4, CTAGE6, CTAGE8,
CTAGE9, CTNND2, CTSE, CTSK, CTSS, CTXND1, CUBN, CXCL1, CXCL10, CXCL11, CXCL12, CXCL16, CXCL2, CXCL3, CXCL5, CXCL6, CXCR4, CXCR6, CYB5R2, CYP26C1, CYP3A43, CYP3A5, CYP4A11, CYP4A22, CYP7B1,
DAB1, DAPK2, DAPP1, DAW1, DAZ1, DAZ2, DAZ3, DAZ4, DAZL, DCAF4, DCAF4L1, DCAF4L2, DCC, DCHS2, DCLK1, DDIT4, DDX60, DENND2B, DENND5A, DEPP1, DGKB, DGKE, DGKG, DGKH, DHRS13,
DIAPH2, DIPK2A, DISC1, DISP3, DMTF1, DNAH11, DNAH12, DNAH3, DNAJB7, DNER, DNHD1, DNMT3L, DOCK10, DOK3, DOK6, DPYSL4, DRC10, DRP2, DSE, DST, DTNA, DTX2, DUOX1, E2F7, EBI3,
ECM2, ECT2L, EFCAB9, EFNA3, EGFR, EHD1, EHF, EHMT1, EID3, ELAVL2, ELF3, EMSY, EN2, ENO2, ENO4, ENPP3, EP300, EP400, EPGN, EPHA3, EPS15L1, EPSTI1, EREG, ERN1, ERO1A,
ERO1B, ERVFRD-1, ESCO2, ESM1, ESR2, ETS1, ETV6, EVA1C, EVI2A, EVI2B, EXOC3L4, EYA1, FABP2, FABP6, FAM110C, FAM117B, FAM13A, FAM13B, FAM184B, FAM186A, FAM20A, FAM219A, FAM234B, FAM78B, FAT1,
FBRS, FCAMR, FCGBP, FCMR, FCRLA, FEZ1, FEZF2, FGF7, FLACC1, FLG2, FLT1, FMN1, FMNL2, FMNL3, FNBP1, FNDC3B, FNDC5, FOXD4, FOXD4L1, FOXD4L3, FOXD4L4, FOXD4L5, FOXD4L6, FOXI3, FREM3,
FRK, FRMD4B, FSD1L, FSIP2, FSTL1, FTH1, FUT4, FUT8, FYB2, G0S2, GABBR1, GABRA2, GABRB2, GABRE, GABRR2, GALNT15, GALNT18, GALNT9, GARIN1A, GBP1, GBP2, GBP3, GBP4, GBP5, GBP7,
GCH1, GCNT7, GCSAM, GDA, GDNF, GFPT2, GHRL, GJA4, GJB2, GJC1, GJD4, GLIPR1L1, GLRA1, GLS, GNA14, GNA15, GNAO1, GNAT2, GNG4, GNRH1, GNRHR, GOLGA7B, GP5, GPC5, GPHA2,
GPM6B, GPR135, GPR141, GPR146, GPR155, GPR17, GPR18, GPR183, GPR21, GPR22, GPR34, GPR37L1, GPR52, GPR55, GPR68, GPR75, GPR82, GPR84, GPR88, GPRC5D, GPX2, GRHL1, GRHL2, GRIA3, GRIK1,
GRIN2A, GRIN2D, GRIN3A, GRK5, GRM7, GRPR, GSAP, GSG1, GSTA1, GSTA2, GSTA3, GSTA5, GYPA, GYPB, GYPE, GYS1, HAS2, HAS3, HBEGF, HEATR9, HELZ, HEPHL1, HERC6, HGF, HHIP,
HIGD1C, HILPDA, HIVEP2, HK2, HLA-DOB, HLA-DQA1, HLA-DQA2, HLA-DRB1, HLA-DRB3, HLA-DRB4, HLA-DRB5, HLX, HMBOX1, HMGA2, HMGCS1, HNRNPD, HNRNPU, HORMAD1, HOXA13, HOXD11, HPGDS, HPSE, HRNR, HS3ST3B1, HSD11B1,
HSPG2, HTR2B, HTR6, HTRA4, HUS1B, HUWE1, ICA1L, ICAM1, ICAM4, ICOSLG, IDO1, IER3, IFI44, IFNAR2, IFNE, IFNGR1, IFNGR2, IFNK, IFNLR1, IGDCC4, IGF1, IGFBP5, IGFBPL1, IGSF6, IKBKE,
IKZF1, IKZF4, IL10RA, IL11, IL12RB1, IL12RB2, IL15RA, IL17C, IL18R1, IL1A, IL1B, IL1RAP, IL20RB, IL22RA1, IL23A, IL24, IL33, IL36G, IL4I1, IL6, IL7, IL7R, IMPG1, IMPG2, INHBA,
INHBE, INKA1, INO80D, INSIG1, INSIG2, INSM2, INSYN2A, INTS6L, IPMK, IQGAP2, IRAK2, IRAK3, IRF1, ISG20, ISM2, ITGA1, ITGAM, ITGB1BP2, ITGB8, IZUMO4, JAM2, JARID2, JMJD6, KANTR, KCNAB1,
KCNC3, KCNC4, KCND3, KCNE5, KCNIP2, KCNIP4, KCNJ13, KCNJ14, KCNK1, KCNK2, KCNK5, KCNMB2, KCNMB3, KCNN3, KCNQ3, KCNRG, KCNV2, KCTD16, KCTD3, KDM2B, KDM3A, KDM4C, KDM6B, KDM7A, KHDRBS3,
KIAA0408, KIAA1217, KIAA1755, KIF14, KIF21B, KIT, KLB, KMT2A, KMT2C, KMT2D, KMT2E, KRT33A, KSR2, KYNU, LAMA2, LAMB3, LAMP3, LANCL3, LAPTM5, LARP6, LBH, LCN2, LCOR, LCP1, LCT,
LDHAL6A, LDHAL6B, LDLR, LEAP2, LGALS9, LGALS9B, LGALS9C, LGI2, LGR5, LHFPL3, LHFPL4, LHX4, LIF, LIMS2, LINGO2, LIPG, LIPH, LMO2, LMO3, LMOD3, LNPK, LOX, LOXL2, LPIN1, LPL,
LRFN5, LRGUK, LRIG1, LRIT3, LRP1B, LRP2BP, LRRC15, LRRC17, LRRC19, LRRC39, LRRC4, LRRC49, LRRC66, LRRC69, LRRC71, LRRC9, LRRD1, LRRN3, LRRTM2, LRTM3, LSAMP, LSMEM1, LUZP1, LYN, LYPD3,
MAB21L1, MAB21L2, MAB21L3, MAFB, MAFF, MAK, MALL, MAML2, MAMLD1, MAN1A1, MAP1B, MAP3K15, MAP3K5, MAP3K8, MAP6D1, MAPK7, MAPKBP1, MARCHF1, MARCHF3, MARCHF4, MARCKS, MASP2, MAST4, MATN1, MBD6,
MBOAT4, MCHR1, MEGF10, MEOX2, MEP1B, METTL24, MFAP4, MFSD2A, MGAT4C, MIA2, MKI67, MLANA, MMP1, MMP10, MMP12, MMP13, MMP3, MMP7, MMP9, MNMIP1, MPP2, MPPED2, MREG, MRTFB, MSC,
MSH4, MSS51, MSTN, MT1X, MT2A, MT3, MTCL2, MTHFD2L, MTMR7, MTSS1, MUC1, MUC13, MUC16, MUC6, MUSK, MX1, MX2, MXI1, MYH11, MYH15, MYO1B, MYO1H, MYRFL, NAALAD2, NAB1,
NALCN, NAMPT, NAV3, NBEAL1, NCALD, NCCRP1, NCKAP5, NCOA6, NDNF, NEB, NEBL, NEDD4, NEK10, NETO1, NEURL3, NEXMIF, NF1, NFAT5, NFIC, NFIX, NFKB1, NFKB2, NFKBIA, NFKBID, NFKBIZ,
NGF, NHSL1, NIM1K, NIPSNAP3A, NIPSNAP3B, NKD1, NKD2, NKTR, NKX3-1, NKX6-2, NLGN4X, NLGN4Y, NLRC4, NLRP10, NLRP3, NME9, NMNAT2, NMUR2, NOD2, NOL4, NOS2, NOVA1, NPHS1, NPNT, NPPC,
NPTX2, NR0B1, NR4A2, NR4A3, NRN1, NRP2, NRSN1, NTN1, NUTM2A, NUTM2B, NUTM2D, NUTM2E, NUTM2F, NUTM2G, NWD2, NYAP1, OAS2, OAS3, OASL, ODF2L, OGFRL1, OGN, OIT3, OLFM2, OMD,
OMG, OPN1SW, OR10A4, OR12D1, OR12D2, OR2A14, OR2A2, OR2AT4, OR2D2, OR2D3, OR4F15, OR6A2, OSCAR, OSMR, OVGP1, P2RX7, P2RY14, P2RY4, P4HA1, P4HA2, P4HA3, PAPPA, PAPSS2, PARP14, PARP8,
PAX8, PCDH12, PCDH19, PCDHA13, PCDHGA10, PCDHGA11, PCDHGA12, PCDHGA9, PCDHGB6, PCDHGB7, PCDHGC3, PCDHGC4, PCDHGC5, PCLO, PCSK1, PDC, PDCD1LG2, PDE4B, PDE5A, PDE6C, PDE7B, PDE8B, PDGFRL, PDK1, PDLIM4,
PDXP, PDZD2, PDZRN4, PEAK1, PF4, PF4V1, PFKFB3, PFKFB4, PGAM2, PGBD5, PGLYRP2, PGM3, PGR, PHF24, PHOX2A, PIAS2, PIGA, PIGR, PILRB, PIM2, PIP5K1B, PIWIL4, PKD1L3, PKD2L2, PKNOX1,
PLAC8L1, PLAGL2, PLAT, PLAUR, PLET1, PLN, PLOD2, PLP1, PLPP3, PLSCR1, PLXNA4, PLXNB3, PM20D1, PMAIP1, PML, PMP2, PNPLA8, PODXL, POFUT4, POLQ, POLR2A, POM121, POM121B, POM121C, PON1,
POPDC1, POPDC3, POU2F1, POU2F2, POU3F1, POU5F1, POU5F1B, POU5F2, PP2D1, PPFIA2, PPFIA4, PPM1E, PPP1R13L, PPP1R3C, PPP2R3C, PPP2R5B, PPP4R4, PPTC7, PRB1, PRB2, PRB3, PRB4, PRDM1, PRELID2, PREX1,
PRG4, PRH1, PRH2, PRKD3, PRLR, PROSER1, PROX2, PROZ, PRPH2, PRR12, PRR36, PRRC2C, PRSS37, PRSS48, PSMA6, PSMB10, PSME4, PTBP2, PTGER4, PTGES, PTGFR, PTGS1, PTGS2, PTK2B, PTPN12,
PTPN23, PTPRH, PTPRK, PTPRZ1, PTX3, QSER1, RAB20, RAB33A, RAB38, RAB39A, RAB40A, RAB40AL, RAB40B, RAB42, RAB6B, RAC2, RAD51B, RAD54B, RAPGEF4, RAPH1, RAPSN, RARRES1, RASA2, RASGRP1, RASGRP3,
RASSF1, RASSF2, RASSF4, RASSF5, RASSF8, RBM44, RCSD1, RD3L, REC114, REL, RELN, RELT, RETREG1, RFTN1, RFTN2, RFX4, RFX7, RGMB, RGS7, RHBDL2, RHCG, RHOJ, RIMKLA, RIMS2, RIPK2,
RIPOR1, RIPOR2, RIPPLY1, RMI1, RND1, RNF133, RNF144B, RNF148, RNF152, RNF183, RNF24, ROBO1, ROBO4, RORA, RSAD2, RSKR, RSPH1, RSPH4A, RTTN, RUBCNL, RUNDC3B, RUNX1, S100A3, S1PR1, S1PR3,
SAA1, SAA2, SAA4, SAMD3, SAMD4A, SAMD8, SAMD9L, SAT1, SATB2, SCARF1, SCG3, SCRG1, SCUBE2, SCUBE3, SDC4, SEC24A, SELL, SEPTIN4, SERPINA10, SERPINA3, SERPINA6, SERPINB2, SERPINB3, SERPINB4, SERPINB7,
SERPINB8, SERPIND1, SERPINE3, SETD1A, SETD5, SEZ6, SFRP2, SFTPD, SGPP2, SH3BP1, SHH, SHISAL1, SHOC1, SIPA1L2, SIRPB1, SIRPD, SIRPG, SLC10A1, SLC10A5, SLC11A2, SLC12A5, SLC13A4, SLC15A2, SLC15A3, SLC16A10,
SLC18A2, SLC19A3, SLC1A2, SLC1A3, SLC22A1, SLC22A13, SLC22A4, SLC24A3, SLC24A5, SLC25A36, SLC25A37, SLC26A7, SLC26A8, SLC26A9, SLC30A4, SLC35E3, SLC35G2, SLC35G3, SLC35G4, SLC35G5, SLC35G6, SLC37A1, SLC38A4, SLC39A14, SLC41A2,
SLC43A3, SLC4A10, SLC4A9, SLC6A12, SLC6A14, SLC6A4, SLC7A2, SLC8A3, SLC9B1, SLC9C1, SLCO2A1, SLCO2B1, SLCO4A1, SLFN5, SLIT1, SLIT2, SMAD3, SMCO2, SMG1, SMG7, SMIM18, SMIM5, SMLR1, SMN1, SMN2,
SNAP25, SNPH, SOCS1, SOD2, SOX11, SOX5, SOX7, SOX9, SP100, SP2, SP6, SPARCL1, SPATA1, SPATA21, SPDYA, SPDYE4, SPEN, SPICE1, SPOCD1, SPSB1, SPSB4, SPTBN5, SRC, SRCAP, SRD5A2,
SRGN, SRRM2, SSC5D, ST3GAL1, ST3GAL6, STAC3, STAP1, STARD4, STC1, STC2, STEAP1, STEAP1B, STEAP4, STIL, STPG2, STPG4, STUM, STX11, STX19, STXBP5, STXBP5L, SULT1C3, SULT1C4, SULT4A1, SUSD6,
SV2A, SV2B, SV2C, SVIL, SWAP70, SYCP2, SYNJ2, SYT2, SYTL3, TAB2, TACR1, TAP2, TAS2R10, TAS2R13, TAS2R14, TAS2R19, TAS2R20, TAS2R3, TAS2R30, TAS2R31, TAS2R33, TAS2R36, TAS2R4, TAS2R43, TAS2R45,
TAS2R46, TAS2R50, TAS2R7, TCAF2, TCAF2C, TCF7L1, TCHH, TCIM, TEC, TENM1, TET2, TET3, TEX13B, TFAP2C, TFPI2, TFR2, TGFBR1, TGM4, TIAM2, TICAM1, TICRR, TIFA, TIGIT, TLE4, TLL1,
TLR2, TLR5, TMCC3, TMEM106A, TMEM132A, TMEM132D, TMEM154, TMEM158, TMEM266, TMEM45A, TMEM72, TMEM74B, TMIE, TMPRSS11A, TMPRSS11D, TMPRSS2, TMPRSS3, TNC, TNF, TNFAIP2, TNFAIP3, TNFAIP6, TNFAIP8, TNFRSF11A, TNFRSF11B,
TNFRSF18, TNFRSF9, TNFSF13B, TNFSF14, TNFSF15, TNFSF18, TNFSF8, TNIP1, TNIP3, TOX3, TP53INP2, TP53TG5, TPBGL, TPH1, TPRG1, TRAF1, TRAF3IP2, TREH, TREML1, TRERF1, TRHR, TRIB2, TRIM36, TRIM66, TRPA1,
TRPC3, TRPC5, TRPM3, TSHR, TSPAN18, TSPAN33, TSPYL1, TSPYL6, TSSK4, TTLL3, TTLL7, TTN, TTYH1, TVP23B, TVP23C, TVP23C-CDRT4, TWIST1, TXK, UBAP1L, UBD, UBN2, UBR4, UBTD2, UGT1A10, UGT1A3,
UGT1A4, UGT1A5, UGT1A7, UGT1A8, UGT1A9, UNC13A, UNC5B, UPB1, UPK3B, USB1, USH2A, USP31, USP34, USP50, UTS2B, UTY, VEGFA, VEGFC, VNN1, VPS13A, VPS13B, VSIG1, VSTM2A, WDR26, WFDC2,
WNK3, WNK4, WNT16, WNT2, WNT4, WSB1, WT1, WTAP, XAF1, XDH, XYLT1, ZBED6, ZBTB20, ZC3H12A, ZC3H12C, ZC3H12D, ZC3HAV1L, ZDBF2, ZDHHC21, ZEB1, ZEB2, ZFHX2, ZFHX3, ZFHX4, ZFPM2,
ZG16B, ZGRF1, ZKSCAN8, ZMAT1, ZMYND15, ZNF117, ZNF217, ZNF292, ZNF385C, ZNF395, ZNF407, ZNF490, ZNF595, ZNF654, ZNF703, ZNF708, ZNF716, ZNF718, ZNF726, ZNF728, ZNF732, ZNF750, ZNF804A, ZNF827, ZNF880,
ZNF90, ZNFX1, ZP1, ZSWIM4, ZSWIM5
